GO term: G protein-coupled receptor activity
Species: Saccharomyces cerevisiae S288C
Database: Gene Ontology annotations
Description: Combining with an extracellular signal and transmitting the signal across the membrane by activating an associated G-protein; promotes the exchange of GDP for GTP on the alpha subunit of a heterotrimeric G-protein complex.
Identifier: GO:0004930
Synonyms: G protein coupled receptor activity; G protein linked receptor activity; G-protein coupled receptor activity; G-protein linked receptor activity; GPCR activity; ligand-dependent GPCR activity
Parent terms: is a transmembrane signaling receptor activity
Child terms with annotated genes: G protein-coupled peptide receptor activity (2); pheromone receptor activity (2)
Aspect: molecular function
Evidence codes: IBA biological aspect of ancestor; IMP mutant phenotype; IPI physical interaction

Genes annotated directly (1):
- GPR1 (Gpr1p): enables, IPI with GPA2 PMID:9388468; IMP PMID:9524122; IPI with GPA2 PMID:9524122; IBA

Further genes annotated to more specific terms (2):
STE2, STE3
